microRNA set: retinal binding (GO:0016918)
Species: Mus musculus
Database: miEAA, GO Annotations indirect mature

microRNAs (2):
- mmu-miR-10a-5p
- mmu-miR-139-5p
